MIF-AS1 (Homo sapiens): relations recorded in curated interaction databases

MIF-AS1 interacts with TRIM25 (BioGRID) [PMID 29117863].